intracranial thrombosis
Drosophila melanogaster, Alliance of Genome Resources disease annotations

Formation or presence of a blood clot (THROMBUS) in a blood vessel within the SKULL. Intracranial thrombosis can lead to thrombotic occlusions and BRAIN INFARCTION. The majority of the thrombotic occlusions are associated with ATHEROSCLEROSIS.

Identifier: DOID:4193
Synonyms: brain thromboses; brain thrombosis; Brain Thrombus; cerebral thromboses; Cerebral Thrombosis; cerebral thrombus
Parent terms: is a Intracranial Embolism and Thrombosis
Child terms with annotated genes: carotid artery thrombosis (2); intracranial sinus thrombosis (1)
Evidence codes: IEA electronic annotation

Associated genes (1):
- Gpxl (Glutathione peroxidase-like): implicated via orthology, IEA based on GPX3 (Hsa)

Further genes annotated to more specific terms (2):
CG34355 knk
